Organism: Homo sapiens
Source: Harmonizome dataset DisGeNET Gene-Disease Associations
Set type: disease
Association: gene-disease associations curated from genetic association studies
Measurement: genetic association by data aggregation from genome-wide association and other genetic association studies

Genes (14):
- CASK (calcium/calmodulin dependent serine protein kinase)
- CD46 (CD46 molecule)
- CD55 (CD55 molecule (Cromer blood group))
- CD59 (CD59 molecule (CD59 blood group))
- CFH (complement factor H)
- CFI (complement factor I)
- G6PD (glucose-6-phosphate dehydrogenase)
- HLA-DQA1 (major histocompatibility complex, class II, DQ alpha 1)
- HLA-DQB1 (major histocompatibility complex, class II, DQ beta 1)
- HLA-DRB1 (major histocompatibility complex, class II, DR beta 1)
- NT5C3A (5'-nucleotidase, cytosolic IIIA)
- PIGA (phosphatidylinositol glycan anchor biosynthesis class A)
- PIGT (phosphatidylinositol glycan anchor biosynthesis class T)
- PLAU (plasminogen activator, urokinase)

Set: Hemoglobinuria
Link: https://www.disgenet.org/browser/0/1/0/C0019048
